thiamine diphosphate biosynthetic process
Aspergillus nidulans FGSC A4, Gene Ontology annotations

The chemical reactions and pathways resulting in the formation of thiamine diphosphate, a derivative of thiamine (vitamin B1) which acts as a coenzyme in a range of processes including the Krebs cycle.

Identifier: GO:0009229
Synonyms: thiamin diphosphate biosynthetic process; thiamin pyrophosphate biosynthesis; thiamin pyrophosphate biosynthetic process; thiamine diphosphate anabolism; thiamine diphosphate biosynthesis; thiamine diphosphate formation
Parent terms: is a thiamine diphosphate metabolic process; is a thiamine-containing compound biosynthetic process; is a organophosphate biosynthetic process
Aspect: biological process
Evidence codes: IEA electronic annotation

Genes annotated directly (2):
- ANIA_08009 (4-amino-5-hydroxymethyl-2-methylpyrimidine phosphate synthase): involved in, IEA
- ANIA_10472 (bifunctional hydroxyethylthiazole kinase/thiamine-phosphate diphosphorylase): involved in, IEA
